Transcription factor: DOT1 (histone methyltransferase DOT1)
Species: Saccharomyces cerevisiae
Database: TFLink, small- and large-scale evidence

Targets (166):
ADE16 ADY4 AGE1 AIM25 AIM36 AMD2 API2 ASI1 ATP1 BOP3 BUD20 BUD22 BUD31 BUR6 CDC14 CDC42 CIT1 CLB6 COG2 COQ6 CTK2 CYR1 DCD1 DFR1 EGH1
ERP2 ERV14 ERV15 FBP1 FCF1 FMP25 GCD6 GIS4 GLD1 GND2 GPH1 GRX3 HAA1 HIS2 HIT1 IRC16 JJJ2 KRE6 LAG2 MCM3 MDM38 MDV1 MET17 MIM1 MIP6
MLH2 MNL2 MNT3 MRPL10 MRPL3 MRPS35 MSH4 MSP1 MSS1 MTC7 NOT5 NPR3 NUP120 NUP2 PAN1 PDS5 PEX1 PEX27 PFS1 PGM1 PMD1 PMT7 PRE1 PRM8 PRP6
PTP3 PTR3 PUB1 REC8 RHB1 RKR1 RNH203 RPA135 RPA34 RPC17 RPL26A RPT6 RSM26 SEC7 SED5 SEM1 SGO1 SLU7 SNA2 SPO19 SPO24 SPT7 SSM4 TCB1 TCM62
TEF1 TEN1 TGL2 THI21 THI4 TIF4631 TIM13 TRM12 TSR4 TY1A-A TY1A-DR2 TY1A-DR3 TY1A-DR4 TY1A-DR5 TY1A-GR3 TY1A-LR3 TY1A-ML1 TY1A-ML2 TY1A-MR1 TY1A-OR TY1A-PL TY1A-PR1 TY1A-PR3 TY1B-DR3 TY1B-DR4
TY1B-DR5 TY1B-GR3 TY1B-LR3 TY1B-ML1 TY1B-ML2 TY1B-MR1 TY1B-OR TY1B-PL TY1B-PR1 TY1B-PR3 TY2A-DR1 TY2A-DR3 TY2A-F TY2A-OR1 TY2B-DR1 TY2B-DR3 TY2B-F TY2B-OR1 TY3A-G TY3B-G TY4A-H TY4A-J TY4B-H TYW3 UBP9
UGA4 URA10 URA4 UTP20 UTP22 UTR5 VMA3 VOA1 VPS53 VPS71 VPS8 YAP3 YGK1 YKU80 YOP1 YVC1
